negative regulation of apoptotic process (GO:0043066)
Danio rerio, FishEnrichr library GO Biological Process 2018

Set type: genes annotated to a Gene Ontology biological process

Genes (51):
aamdc, adcyap1a, adcyap1b, akt2, bcl2l1, bcl2l10, cntf, ddt, epha3, epha4a, epha4b, epha4l, epha6, epha7, epha8, gata1a, gdnfa, hgfa, kdm5c, LOC795526, ltk, musk, naa35, naa38, pimr110,
pimr112, pimr113, pimr115, pimr117, pimr118, pimr119, pimr120, pimr123, pimr124, pimr127, pimr128, pimr129, pimr139, pimr92, pimr93, pimr95, psenen, ptk2aa, si:dkey-248f6, si:dkey-93l1, slc2a1a, tek, vip, vipb, wt1a,
wt1b
